microRNA set: Intra-Golgi traffic
Species: Homo sapiens
Database: miEAA, miRPathDB Reactome mature

microRNAs (3):
- hsa-miR-642b-5p
- hsa-miR-100-5p
- hsa-miR-3663-3p
